Organism: Mus musculus
Source: miEAA, GO Annotations indirect mature

microRNAs (110):
- mmu-let-7b-5p
- mmu-let-7d-5p
- mmu-miR-1192
- mmu-miR-1195
- mmu-miR-124-3p
- mmu-miR-125b-1-3p
- mmu-miR-128-3p
- mmu-miR-129-1-3p
- mmu-miR-129-2-3p
- mmu-miR-129-5p
- mmu-miR-132-3p
- mmu-miR-133a-3p
- mmu-miR-134-5p
- mmu-miR-136-5p
- mmu-miR-140-3p
- mmu-miR-146a-5p
- mmu-miR-149-5p
- mmu-miR-150-5p
- mmu-miR-155-5p
- mmu-miR-15a-5p
- mmu-miR-17-5p
- mmu-miR-181a-5p
- mmu-miR-1896
- mmu-miR-190a-5p
- mmu-miR-1960
- mmu-miR-19b-3p
- mmu-miR-1a-3p
- mmu-miR-200a-3p
- mmu-miR-200b-3p
- mmu-miR-205-5p
- mmu-miR-206-3p
- mmu-miR-20a-5p
- mmu-miR-212-3p
- mmu-miR-214-3p
- mmu-miR-21a-5p
- mmu-miR-223-3p
- mmu-miR-23a-3p
- mmu-miR-24-3p
- mmu-miR-26a-5p
- mmu-miR-297a-5p
- mmu-miR-29b-1-5p
- mmu-miR-301b-3p
- mmu-miR-302c-3p
- mmu-miR-3064-5p
- mmu-miR-3076-5p
- mmu-miR-3085-3p
- mmu-miR-3087-3p
- mmu-miR-3089-5p
- mmu-miR-3092-3p
- mmu-miR-30a-5p
- mmu-miR-30d-5p
- mmu-miR-30e-5p
- mmu-miR-3106-5p
- mmu-miR-3110-5p
- mmu-miR-3113-5p
- mmu-miR-324-3p
- mmu-miR-329-3p
- mmu-miR-335-3p
- mmu-miR-340-5p
- mmu-miR-344-3p
- mmu-miR-344d-3p
- mmu-miR-344e-3p
- mmu-miR-3470a
- mmu-miR-3470b
- mmu-miR-3474
- mmu-miR-34b-5p
- mmu-miR-362-3p
- mmu-miR-362-5p
- mmu-miR-369-3p
- mmu-miR-374b-5p
- mmu-miR-381-3p
- mmu-miR-410-3p
- mmu-miR-425-5p
- mmu-miR-450b-5p
- mmu-miR-452-5p
- mmu-miR-466a-3p
- mmu-miR-466d-3p
- mmu-miR-466d-5p
- mmu-miR-466f-3p
- mmu-miR-466h-3p
- mmu-miR-466i-3p
- mmu-miR-466i-5p
- mmu-miR-466k
- mmu-miR-466l-3p
- mmu-miR-466l-5p
- mmu-miR-466m-3p
- mmu-miR-466o-3p
- mmu-miR-466q
- mmu-miR-467f
- mmu-miR-471-3p
- mmu-miR-488-3p
- mmu-miR-495-3p
- mmu-miR-5101
- mmu-miR-5104
- mmu-miR-5125
- mmu-miR-5127
- mmu-miR-532-3p
- mmu-miR-541-5p
- mmu-miR-546
- mmu-miR-590-3p
- mmu-miR-590-5p
- mmu-miR-669b-5p
- mmu-miR-669c-3p
- mmu-miR-669f-3p
- mmu-miR-692
- mmu-miR-709
- mmu-miR-758-3p
- mmu-miR-7b-5p
- mmu-miR-875-3p
- mmu-miR-9-5p

microRNA set: positive regulation of axon extension (GO:0045773)
